Organism: Homo sapiens
Source: miEAA, miRBase Seed family mature

microRNAs (1):
hsa-miR-186-3p

microRNA set: CCCAAAG
